EFNA3 (Homo sapiens): relations recorded in curated interaction databases

EFNA3 interacts with EPHA2 (BIND/HPRD) [PMID 8755474, 12907451]; EPHA3 (BioGRID) [PMID 9195962]; EPHA4 (BIND/HPRD) [PMID 8755474, 12496762]; EPHA5 (BIND/HPRD) [PMID 8755474, 10516308]; EPHA7 (BIND/BioGRID/HPRD) [PMID 8755474, 10366629]; KRTAP1-1 (IntAct/BioGRID) [PMID 32296183]; KRTAP10-3 (BioGRID) [PMID 25416956]; LCE2C (IntAct/BioGRID) [PMID 32296183]; MEOX2 (IntAct/BioGRID) [PMID 25416956]; NOTCH2NLA (IntAct/BioGRID) [PMID 25416956]; PRSS23 (IntAct/BioGRID/HPRD) [PMID 16169070].